Organism: Homo sapiens
Source: DSigDB
Evidence: PubChem bioassay activity

Targets (2):
- MAPT (microtubule associated protein tau): Potency 7.9433 uM
- POLK (DNA polymerase kappa): Potency 3.1623 uM

Compound: Methylnoradrenaline
